Transcription factor: ZNF417 (zinc finger protein 417)
Species: Homo sapiens
Database: ChEA3 tissue library, endocrine glands
Content: genes co-expressed with the factor in samples of this tissue

Co-expressed genes (300):
USP37, H4C3, MRPS30, ZNF562, ZNF442, ZNF808, UGT8, HAUS2, CDT1, HYCC1, KBTBD8, KLHL28, ORC1, RSU1P3, FNTA, UHRF2, SEPTIN7P6, MRPL50P2, E2F2, PEAK1, CTDSPL2, AKAP9, ARIH1, PPP1R15B, ARHGAP5,
NOTCH2NLA, ZNF805, MAGEA6, ZNF749, ZNF441, SPAG9, NBPF26, RFC2, CEP152, RBBP5, RP11-1070B7.3, RP11-950K24.2, RP4-814D15.1, TP53RK, KLHL11, EAF1, SAMD5, BANP, PHB1P12, RBM15, SMG1, RALGAPA1P1, NCR3LG1, PEX13, ZNF460,
SMG1P3, AC002429.5, MKLN1, ADAM20, VMA21, SMG1P1, MAGEA12, RP11-665C16.1, CSPG4P12, RP11-272L13.4, ZNF44, RP11-160A9.3, EMC1, PPP1R12A, SRPK2, MAGEC2, NR3C1, TYRO3P, REV3L, RP5-1021I20.4, ZNF43, SUCLA2P2, INIP, ZBTB11, RBL1,
SAR1A, PATE4, FOXD2, RP11-330M2.4, RP11-1070B7.2, ELP4, IRGQ, EPHA5, MAGEA1, MFAP3, ZNF721, RAD17P2, ADAM21, RP11-173G21.1, CRYZP1, RP11-30H9.1, TET1P1, GABPA, CHD1, RP11-225N10.3, GARRE1, RAB8B, GPNMB, MYH13, MTND4P32,
ZNF433, FHIP1A, AGPAT4, FAM111B, AMD1, ZNF680P1, RP11-959I15.1, ZNF644, DYRK3, MAP4K5, SOCS4, PLCG2, STK4, CTD-2540L5.9, MUSK, RLIM, AC073091.2, CTB-152G17.5, PTAR1, SMURF1, AL022067.1, MAGEA2B, KRT18P54, CHD8, NUFIP2,
CTBP2P8, VHL, PAGE2, DHX8, LCORL, HAUS6, SLC19A2, BRAF, RBM24, CSAG1, GPRASP3, PDHA1P1, CFHR3, RP11-109N23.5, PDE12, MAGEA3, ZSCAN25, ZNF484, ZNF627, SMG1P5, MAGEA9B, NBPF9, PTGS2, RP11-346C16.1, POLR2J2,
INSYN2A, FBXL13, ZNF887P, KLRD1, ZNF586, PTTG1, RPL23AP30, SPIN4, RP11-406H23.5, FRYL, ARRDC3, SIRT1, HRK, DNTTIP2, POLK, MAGEA2, RP11-812I20.2, UPK3B, CTD-2522E6.4, RP3-407E4.4, HMGB1P14, HNRNPA1P29, NUP58, PAGE5, OTOGL,
ZNF844, MTND5P26, MCM7, GREB1L, GAPVD1, RP11-393I2.2, CCDC122, DDX18P1, HBP1, SPTLC1P1, RP11-114M5.1, NUP153, ZNF782, NPAT, TMPPE, LBP, MAPK6P3, RASAL2, HSF2, VCX3A, PNP, RP11-272L13.2, SMCHD1, POLE3, FAM241A,
TVP23CP1, EIF4EP1, FBXO32, LIN7C, INO80, HELLS, GCNT1P2, MMP16, XRCC2, YES1, HDGFL1, ZNF35, RELL1, INO80D, IQUB, CTD-2017C7.3, HNRNPA1P68, RRAGD, RP11-235P11.1, AC018463.4, RRN3, TFRC, DSCR4, GPR3, AC004980.10,
RP11-18B3.2, ZNF367, ZNF410, RPRD1B, SPDYA, SHOX2, RPL21P121, THAP12P3, AC002075.3, AHR, ZNF17, GINS2, DSCR8, RIMBP3C, RP11-403B2.10, TFPI, DHX57, FGF14, GOLGA4, RPAP2, EGFL6, ZNF841, RP11-420A21.1, IFRD1, HIF1A,
INTS12, RP11-211N8.3, CD70, ZNF529, MCM10, TRA2B, AC011242.5, RGPD8, STRIP2, MTCYBP32, TPMTP2, RP11-170L3.4, SCART1, OBI1, KRT18P57, KIAA1328, RP11-767N6.2, PAQR3, PTP4A1P3, ARL5B, RYKP1, RPL7AP65, DUTP2, OPA3, HIVEP2,
CENPN, ZNF700, RP1-224A6.8, ZNF146, MARK2P8, PPP1R3C, ISL2, NBPF19, MRPS18BP2, CDK4P1, FERMT2, CPD, BRF2, VN1R82P, PCBP2P1, LIN54, ZNF136, AGO2, CELF1, CCDC18, RP1-168P16.3, ZNF324, CDK14, ZNF789, H2AC15
